Organism: Sus scrofa
Source: Gene Ontology annotations
Aspect: biological process
Evidence codes: IEA electronic annotation

Genes annotated directly (1):
- APOLD1 (apolipoprotein L domain containing 1): involved in, IEA

GO term: autophagosome-dependent secretion
A process of exocytosis that uses the autophagy machinery to facilitate secretion of the cytosolic cargo such as leaderless cytosolic proteins which cannot enter the conventional secretory pathway operating via the endoplasmic reticulum and the Golgi apparatus.
Identifier: GO:0160192
Synonyms: autophagy-dependent secretion; secretory autophagy
Parent terms: is a exocytosis; is a establishment of organelle localization; is a autophagosome localization
